# PMC2683106__F5

Organism: Homo sapiens
Source: Harmonizome dataset PFOCR Pathway Figure Associations 2024
Set type: pathway
Association: protein-pathway associations extracted from figures in published literature
Measurement: association by literature curation

Promoting cell proliferation and repressing differentiation (Pathway Figure Optical Character Recognition, )

Genes (7):
- CCNG2 (cyclin G2)
- EBF2 (EBF transcription factor 2)
- MIXL1 (Mix paired-like homeobox)
- MTOR (mechanistic target of rapamycin kinase)
- PDCD4 (programmed cell death 4)
- PITX2 (paired like homeodomain 2)
- SOX2 (SRY-box transcription factor 2)

Study: PMC2683106
Link: https://pfocr.wikipathways.org/figures/PMC2683106__F5.html
